Organism: Homo sapiens
Source: ChEA3 tissue library, retina
Content: genes co-expressed with the factor in samples of this tissue

Co-expressed genes (300):
ZNF408, C1orf159, D2HGDH, LRRC14, ZC3H3, ZNF282, ADCK5, SHARPIN, SCRIB, HYAL3, TMUB1, ZFTRAF1, KRABD3, MROH1, ANO7, NUTM2A, ZBTB17, LRSAM1, RITA1, OGFOD2, NCKAP5L, MOGS, CORO1B, ALKBH4, SLC67A1,
CPTP, DTX2P1, COMMD5, NUDT22, ARRDC1, HSF1, ACADS, MAF1, NADK, MOSPD3, B4GALT7, SLC2A8, PAOX, TBC1D9B, AP5Z1, DTX2, CYREN, BRAT1, ABCB8, SKIC2, INTS11, ZNF593, CPLANE2, LRP5, ST6GALNAC4,
NAA80, SLC66A1, KIAA2013, MAN1B1, ARAP1, ZFP41, RNF123, TYSND1, APEH, RPP25L, RNASE10, CRAT, ABHD11, IRF5, IL17RC, FBXW5, CC2D1B, ACAD9, ATG2A, FASTK, CCDC71, RP11-274B21.3, PARS2, DGKQ, AGPAT2,
TMEM150A, ZBTB48, DAGLA, C8orf82, GMPPB, SLC33A2, LYPLA2, PLEKHM2, DNAJC30, ASB6, PHETA1, AGAP3, GFUS, CNOT12, SMPD2, EXOSC4, INTS1, TM9SF1, EPHB4, AGTRAP, SNAPC4, NAPRT, SLC52A2, MRPS2, MTX1,
BAK1, TMEM115, TMEM223, SDF4, EEF1D, FAAP20, MEN1, METTL27, SLC34A3, TNRC18, PCNX3, TPRA1, NOC4L, RABL6, NR1H3, DGAT1, PPP1CA, SLC8B1, RP11-274B21.4, SUMF2, HMGXB3, AGRN, FAM86C1P, FPGS, NFKBIL1,
NUTM2G, RPS6KB2, TMEM240, MAP3K11, SIX5, NSMF, TADA3, RNPEPL1, ANAPC2, SNAP47, LBX2, EPS8L2, TRIM11, TIGD5, MRPL37, AC245100.1, RP11-438J1.1, SLC26A1, MROH6, TMEM250, TSSK5P, YIF1A, RHPN1, SLC27A4, STIMATE,
RXRA, DOLK, ANKS6, LMAN2, LAMTOR2, PPM1M, CTDSP1, EFNA4, B3GALT6, HOMER3, AP5B1, NAIF1, DDOST, PYCR3, NUTM2B, THAP4, TMEM79, GPATCH3, INTS5, NELFB, IPO4, ZFPL1, MOV10, MRPL2, SIPA1,
THAP3, HS1BP3, SLC39A1, TAF6, SSH3, GPT, RP11-104G3.2, MIB2, TMEM161A, SCYL1, BCAR1, MED22, ULK1, SLC50A1, HGH1, AC121251.1, RPS15AP6, PNPLA6, CPSF1, ZNRD2, RPL8, PLEC, TMEM102, ARF5, TAF6L,
PTDSS2, SYNGR2, FKBP2, ABHD14A-ACY1, SND1, PKN3, EXOC3, PLEKHG5, PHRF1, FHIP2B, SLC39A13, PTPN23, PHLDB3, LDLRAP1, RELA, NDOR1, ACOX3, ZGPAT, GNB2, NUDT18, GRHPR, DBNL, AC004893.10, GPX1, MAPKAPK3,
RHBDF2, MON1A, ZNF316, CCDC74B, PRKCSH, USP35, CAPN1, ASL, GPAA1, APRT, ZNF777, PIGT, AC241585.1, TRAF7, CAPN10, MGAT4B, FAM53A, LAMB2, FBXL6, PIGQ, CYB561D2, LSM10, TMEM129, PLXNA1, TRIM17,
CTSA, PRRT3, SUGCT, UNC93B1, LMF2, C1orf56, CFAP157, GAK, DNAJC11, ANKRD13D, FUOM, FAM174C, BCAT2, GBA1, BEND3P3, DNAJB12, MEPCE, IDUA, MVB12A, LAMA5, GSDMD, PPP1R16A, ARSA, TMEM185B, SLC25A1,
PRDX5, TCF7, LRRC41, AC012358.4, ORMDL2, PRR7, BCL9L, ABHD17A, TEAD4, AKR7A2, GRN, TBC1D13, SSNA1, PTGES2, TRPT1, UBXN1, ZNF815P, CYP51A1P3, INPPL1, ABL1, RHOD, PHPT1, TWF2, NCOR2, ATG4B

Transcription factor: GLI4 (GLI family zinc finger 4)
